# cardiac muscle cell action potential involved in contraction

Organism: Homo sapiens
Source: miEAA, miRPathDB GO Biological process mature

microRNAs (2):
- hsa-miR-1-3p
- hsa-miR-133a-3p
